Organism: Homo sapiens
Source: Harmonizome dataset GO Biological Process Annotations 2025
Set type: biological process
Association: gene-biological process associations from curated gene annotations
Measurement: association by literature curation

Genes (19):
- ACTL6B (actin like 6B)
- ADGRB3 (adhesion G protein-coupled receptor B3)
- ANKS1A (ankyrin repeat and sterile alpha motif domain containing 1A)
- APP (amyloid beta precursor protein)
- B4GALT5 (beta-1,4-galactosyltransferase 5)
- B4GALT6 (beta-1,4-galactosyltransferase 6)
- C1QA (complement C1q A chain)
- C3 (complement C3)
- CLN5 (CLN5 lysosomal BMP synthase)
- CX3CL1 (C-X3-C motif chemokine ligand 1)
- EPHA8 (EPH receptor A8)
- FARP2 (FERM, ARH/RhoGEF and pleckstrin domain protein 2)
- LGI4 (leucine rich repeat LGI family member 4)
- MTCH1 (mitochondrial carrier 1)
- PICK1 (protein interacting with PRKCA 1)
- RND1 (Rho family GTPase 1)
- SCARF1 (scavenger receptor class F member 1)
- SMIM45 (small integral membrane protein 45)
- SRRM4 (serine/arginine repetitive matrix 4)

Set: neuron maturation
A developmental process, independent of morphogenetic (shape) change, that is required for a neuron to attain its fully functional state. (Gene Ontology, GO_0042551)
Link: http://amigo.geneontology.org/amigo/term/GO:0042551
